Organism: Homo sapiens
Source: Enrichr library BioPlex 2017
Set type: proteins that physically interact with the named protein or belong to its complex
Resource: http://bioplex.hms.harvard.edu/

Genes (15):
TMEM52B, FAM78B, CTDSP2, CSNK1G3, FAM153B, IZUMO1, TNFAIP3, FKBP11, ENTREP1, ERGIC3, ENTREP3, PTGER3, ANTXR2, LDLRAD4, TMEM255A

Set: ANKRD13D
